JUND
Homo sapiens, Harmonizome dataset MSigDB Cancer Gene Co-expression Modules

jun D proto-oncogene. The protein encoded by this intronless gene is a member of the JUN family, and a functional component of the AP1 transcription factor complex. This protein has been proposed to protect cells from p53-dependent senescence and apoptosis. Alternative translation initiation site usage results in the production of different isoforms (PMID:12105216). [provided by RefSeq, Nov 2013] (NCBI Entrez Gene Database, 3727)

Link: http://www.broadinstitute.org/gsea/msigdb/cards/MORF_JUND
Set type: co-expressed gene
Association: gene-gene associations by co-expression of genes across collections of microarray samples
Measurement: gene expression by microarray or RNA-seq

Genes (64):
RPL18 CLIC1 EEF1G RPS24 RPL31 RPL19 RPL24 DNAJB6 RPL7 RHOA RPLP2 H3-3A RPS7 RBM3 TPT1 FAU ACTG1 BTF3 RPL22 RPS27A RPS20 DAZAP2 FBXO7 RPS27 RPS12
JUND RPL11 NACA EEF1B2 RPS25 RPL21 RPL36A H3-3B MCL1 SRP14 MYL6 RPL6 RPS3A RPL5 RPL13 EIF4G2 RPS15A SLC25A6 LSM14A PCBP2 RPL9 RPL13A NXF1 RPS6 EIF4A2
RPL34 IER2 RPL17 H1-10 HNRNPK RPL10A UBC UBB DDX5 CFL1 EEF2 RPL27 RPL30 RPL27A
